# nucleotide-excision repair factor 1 complex

Organism: Canis lupus familiaris
Source: Gene Ontology annotations
Aspect: cellular component
Evidence codes: IBA biological aspect of ancestor; IEA electronic annotation

One of several protein complexes involved in nucleotide-excision repair; possesses DNA damage recognition and endodeoxynuclease activities. In S. cerevisiae, it is composed of Rad1p, Rad10p, and Rad14p; in human the subunits are ERCC4/XPF, ERCC1 and XPA, respectively.

Genes annotated directly: part of, IBA; IEA (4):
- A0A8I3NG29
- XPA (XPA, DNA damage recognition and repair factor)
- ERCC4 (ERCC excision repair 4, endonuclease catalytic subunit)
- ERCC1 (ERCC excision repair 1, endonuclease non-catalytic subunit)

Identifier: GO:0000110
Synonyms: NEF1 complex; XPA-ERCC1-ERCC4 complex
Parent terms: is a nucleotide-excision repair complex
